Organism: Homo sapiens
Source: Enrichr library GeDiPNet 2023
Set type: genes associated with a disease
Resource: http://gedipnet.bicnirrh.res.in/

Genes (41):
ERCC2 GTF2IRD1 CLIP2 CLCN7 DLX3 LRP4 LPIN2 RNF113A MC4R RUNX2 BAZ1B TBL2 AGXT ELN GNAS SLC26A2 TBXAS1 FLNA RFC2 DMP1 ENPP1 CTSK LIMK1 MPLKIP SCARB2
FAM111A LRP5 WRN SLC29A3 GTF2H5 TNFRSF11B TBCE LTBP3 GTF2I GBA1 GTF2E2 FAM20C HSPG2 PTH1R SOST ERCC3

Gene set: Osteosclerosis
